Organism: Homo sapiens
Source: Harmonizome dataset NURSA Protein Complexes
Set type: protein complex
Association: protein-protein complex associations by identification of protein in complex recovered using IP-MS
Measurement: protein complex by immuno-precipitation followed by mass spectrometry

Genes (576):
AARS1, ACACA, ACP1, ACTA1, ACTB, ACTBL2, ACTC1, ACTL6A, ACTN3, ACTN4, AHCY, AHNAK, AHSA1, AIMP2, AKR1C3, ALDOA, ALYREF, ANP32A, ANP32B, ANXA1, ANXA2, ANXA5, AP1S1, APEX1, API5,
APRT, ARF1, ARHGDIA, ARPC4, ASNS, ASS1, ATIC, BASP1, BAX, BLVRB, BOLA2B, BUB3, CACYBP, CAD, CALM3, CALML5, CALR, CAND1, CAP1, CAPG, CAPNS1, CARM1, CBFB, CBR1, CCAR2,
CCDC82, CCT2, CCT3, CCT4, CCT5, CCT6A, CCT7, CCT8, CDC42, CFL1, CFL2, CIAO1, CLIC1, CLTC, CLTCL1, CNPY2, COPS8, COPZ1, CORO1C, CPS1, CPSF1, CRBN, CSE1L, CST4, CSTA,
CTPS1, CUL4A, CYP24A1, DARS1, DCD, DCTN2, DDB1, DDX17, DDX19A, DDX21, DDX23, DDX39A, DDX5, DDX50, DEK, DHRS7B, DHX15, DHX9, DIAPH1, DIDO1, DKC1, DLAT, DMBT1, DNAJC7, DNM2,
DNPH1, DSG1, DSP, DTD1, DUT, DYNC1H1, EBF4, ECPAS, EEF1A1, EEF1A2, EEF1B2P3, EEF1D, EEF1E1, EEF1G, EEF2, EFHD2, EFNA4, EFTUD2, EIF2S2, EIF2S3, EIF3A, EIF3B, EIF3D, EIF3F, EIF3G,
EIF3H, EIF3K, EIF3L, EIF4A1, EIF4A2, EIF4A3, EIF4G1, EIF4H, EIF5, EIF5AL1, EIF6, ELOB, ELOC, ENO1, ENO2, ENO3, EPB41L2, EPRS1, ERO1A, ERP29, ETF1, EXOSC6, EXOSC8, FAF1, FAM91A1,
FASN, FCHSD2, FEN1, FH, FKBP1A, FKBP4, FLNA, FLNB, FSCN1, FUBP1, G6PD, GANAB, GAPDH, GAR1, GARS1, GDI2, GEMIN5, GGCT, GLRX3, GPI, GSS, GTF2I, H1-1, H1-3, H2AC8,
H2BC10, HCFC1, HDAC1, HDGF, HEXIM1, HMGB1, HNRNPA1, HNRNPA2B1, HNRNPAB, HNRNPC, HNRNPD, HNRNPF, HNRNPH2, HNRNPK, HNRNPM, HNRNPR, HNRNPU, HP1BP3, HRNR, HSP90AA1, HSP90AB1, HSP90B1, HSPA1B, HSPA1L, HSPA4,
HSPA5, HSPA6, HSPA8, HSPA9, HSPB1, HSPD1, HSPE1, HSPH1, IARS1, IFT25, ILF3, IMPDH2, IPO7, IQGAP1, IQGAP3, KARS1, KHSRP, KIF11, KPNA1, KPNA2, KPNA3, KPNA6, KPNB1, KYNU, LARS1,
LAS1L, LCN1, LDHA, LDHB, LMNA, LOC650157, LSM2, LTA4H, LTF, LYZ, MAGED2, MARS1, MAT2A, MATR3, MCM2, MCM3, MCM4, MCM5, MCM6, MCM7, MDC1, MDH1, MED8, MFF, MKI67,
MSH2, MSN, MTA2, MTHFD1, MTPN, MYDGF, MYH3, MYH9, MYL12A, MYL3, MYL6, MYO18A, MYO1C, MYO1E, MYO1F, MYO6, NAA50, NACA, NAMPT, NAP1L1, NARS1, NASP, NAT10, NAXE, NDRG1,
NELFB, NHP2, NIBAN2, NIT2, NME1, NME2, NNMT, NONO, NOP56, NPEPPS, NPM1, NQO1, NQO2, NSUN2, NUCLEOLIN, NUDC, NUDT21, NUMA1, NUP93, OPRPN, OXSR1, P4HA1, P4HB, PAICS, PALM2AKAP2,
PAPSS2, PARK7, PARP1, PARP15, PBRM1, PCBP1, PCBP2, PCMT1, PCMTD1, PCNA, PDAP1, PDCD10, PDCD6IP, PDIA3, PDIA4, PDIA6, PDXDC1, PEBP1, PFAS, PFDN2, PFDN5, PFKL, PFKM, PFKP, PFN1,
PGAM1, PGD, PGK1, PGM1, PHGDH, PKM, PLEC, PLIN3, PLOD1, PLOD3, PLS3, POLA1, POLD1, POLD2, POLR1A, POLR1C, POLR1E, POLR2H, PPA1, PPFIA1, PPIA, PPIB, PPP1CC, PPP1R12A, PPP2R1A,
PPP2R2A, PRDM2, PRDX1, PRDX2, PRDX5, PRDX6, PRIM1, PRKCSH, PRKDC, PRMT1, PRMT5, PRPF19, PRPF4, PRPF8, PRPS2, PRR4, PSAT1, PSMA1, PSMA2, PSMA5, PSMA6, PSMA7, PSMA8, PSMB1, PSMB2,
PSMB3, PSMB5, PSMB6, PSMC1, PSMC2, PSMC3, PSMC4, PSMC5, PSMC6, PSMD10, PSMD11, PSMD13, PSMD2, PSMD3, PSMD4, PSMD6, PSMD7, PSME1, PSME2, PSME3, PTBP1, PTCD3, PTGES3, PTGR1, PTH,
PUF60, RAB10, RAB14, RAB1B, RAB33B, RAB40B, RAB7A, RAC2, RACGAP1, RAD23B, RAD50, RAN, RARS1, RBBP4, RBBP7, RBM15, RCC1, RDX, RFC2, RIF1, RNH1, RNMT, RNPEP, RPA1, RPA3,
RPL10A, RPL11, RPL13, RPL17P39, RPL18, RPL19, RPL21, RPL22, RPL23A, RPL26L1, RPL27, RPL3, RPL35, RPL4, RPL7, RPL7A, RPLP0, RPLP1, RPLP2, RPS14, RPS16, RPS18, RPS19, RPS20, RPS27A,
RPS28, RPS3, RPS6, RPS7, RPS8, RPSA, RRM2, RTRAF, RUVBL1, RUVBL2, S100A11, S100A6, S100A9, S100P, SART3, SEPTIN2, SEPTIN9, SERBP1, SERPINB1, SERPINB3, SERPINB5, SERPINB6, SERPINH1, SET, SF3A1,
SF3B1, SF3B2, SF3B3, SFN, SFPQ, SHMT1, SMARCA4, SMARCC2, SMARCE1, SMC1A, SMC3, SND1, SNRNP200, SNRNP40, SNRPA, SNRPD1, SNRPD3, SNX1, SNX6, SOD1, SOD2, SORD, SPAG9, SPTAN1, SPTBN1,
SQSTM1, SRP14, SRSF7, SSB, ST13, STIP1, SUB1, SUPT6H, TAGLN2, TAGLN3, TARDBP, TARS1, TBL1Y, TCOF1, TCP1, THADA, TJP2, TKFC, TKT, TLN1, TMOD3, TNPO2, TOP1, TOP2A, TOP2B,
TP53BP1, TPD52, TPI1, TPM1, TPM2, TPM3, TPM4, TPR, TRIM28, TRIP13, TRMT112, TSN, TUBA1B, TUBA3E, TUBA4A, TUBAL3, TUBB, TUBB4B, TUBB6, TXN, TXNRD1, U2AF2, UBA1, UBE2N, UBXN1,
UBXN7, UGGT1, UPF3B, USP39, USP9X, VARS1, VAT1, VCP, VIM, VPS26A, VPS35, WDR1, WDR36, WTAP, XPO1, XRCC5, XRCC6, YBX1, YBX3, YKT6, YWHAB, YWHAE, YWHAG, YWHAQ, YWHAZ,
ZNRD2

Set: BL409 (UPF1)
